Organism: Mus musculus
Source: Gene Ontology annotations
Aspect: molecular function
Evidence codes: IEA electronic annotation; ISO sequence orthology

Genes annotated directly (1):
- Dhdh (dihydrodiol dehydrogenase): enables, IEA

Genes annotated directly: enables, ISO (9):
Akr1c12, Akr1c13, Akr1c14, Akr1c18, Akr1c19, Akr1c20, Akr1c21, Akr1c6, Akr1cl

GO term: trans-1,2-dihydrobenzene-1,2-diol dehydrogenase activity
Catalysis of the reaction: NADP+ + trans-1,2-dihydrobenzene-1,2-diol = NADPH + catechol.
Identifier: GO:0047115
Parent terms: is a oxidoreductase activity, acting on the CH-CH group of donors, NAD or NADP as acceptor
